polyprotein
Homo sapiens, Harmonizome dataset GeneRIF Biological Term Annotations

Set type: biological term
Association: gene-biological term associations from literature-supported statements describing functions of genes
Measurement: association by literature curation

Genes (10):
- PPIA (peptidylprolyl isomerase A)
- NXF1 (nuclear RNA export factor 1)
- TSG101 (tumor susceptibility 101)
- CAV1 (caveolin 1)
- EIF2AK2 (eukaryotic translation initiation factor 2 alpha kinase 2)
- PRSS53 (serine protease 53)
- RNASEL (ribonuclease L)
- PRSS36 (serine protease 36)
- MAPK1 (mitogen-activated protein kinase 1)
- STAT2 (signal transducer and activator of transcription 2)
